# Tyrphostin AG 808

Organism: Homo sapiens
Source: Probes & Drugs

Targets (29):
- KDM4E (lysine demethylase 4E): biochemical pActivity 5.65
- MAPT (microtubule associated protein tau): biochemical pActivity 4.9
- CYP2C9 (cytochrome P450 family 2 subfamily C member 9): biochemical pActivity 4.5
- THPO (thrombopoietin): biochemical pActivity 5.5
- PTK6 (protein tyrosine kinase 6): biochemical pActivity 5.63; cellular pActivity 4.27
- CYP2C19 (cytochrome P450 family 2 subfamily C member 19): biochemical pActivity 4.5
- TP53 (tumor protein p53): biochemical pActivity 4.95
- ALDH1A1 (aldehyde dehydrogenase 1 family member A1): biochemical pActivity 4.75
- PKM (pyruvate kinase M1/2): biochemical pActivity 4.7
- FTL (ferritin light chain): biochemical pActivity 4.75
- LMNA (lamin A/C): biochemical pActivity 4.55
- MTOR (mechanistic target of rapamycin kinase): cellular pActivity 4.73
- ALOX15 (arachidonate 15-lipoxygenase): biochemical pActivity 6.6
- USP2 (ubiquitin specific peptidase 2): biochemical pActivity 4.5
- POLB (DNA polymerase beta): biochemical pActivity 5.42
- MEN1 (menin 1): biochemical pActivity 4.8
- ALOX12 (arachidonate 12-lipoxygenase, 12S type): biochemical pActivity 5.4
- CYP3A4 (cytochrome P450 family 3 subfamily A member 4): biochemical pActivity 5.1
- CYP2D6 (cytochrome P450 family 2 subfamily D member 6 (gene/pseudogene)): biochemical pActivity 4.6
- PMP22 (peripheral myelin protein 22): biochemical pActivity 4.17
- HSD17B10 (hydroxysteroid 17-beta dehydrogenase 10): biochemical pActivity 4.85
- MAPK1 (mitogen-activated protein kinase 1): biochemical pActivity 4.4
- RECQL (RecQ like helicase): biochemical pActivity 5.0
- CYP1A2 (cytochrome P450 family 1 subfamily A member 2): biochemical pActivity 5.9
- NFKB1 (nuclear factor kappa B subunit 1): biochemical pActivity 4.95
- HIF1A (hypoxia inducible factor 1 subunit alpha): biochemical pActivity 4.9
- BLM (BLM RecQ like helicase): biochemical pActivity 4.95
- KMT2A (lysine methyltransferase 2A): biochemical pActivity 4.8
- HPGD (15-hydroxyprostaglandin dehydrogenase): biochemical pActivity 5.45
